Organism: Xenopus tropicalis
Source: Alliance of Genome Resources disease annotations
Evidence codes: IEA electronic annotation

Associated genes (1):
- nf1 (neurofibromin 1): implicated via orthology, IEA based on NF1 (Hsa)

Disease: Watson syndrome
A RASopathy characterized by pulmonic stenosis, cafe-au-lait macules, decreased intellectual ability, and short stature that has material basis in heterozygous mutation in the NF1 gene on chromosome 17q11.2.
Identifier: DOID:0070483
Synonyms: cafe-au-lait macules with pulmonary stenosis; cafe-au-lait spots with pulmonic stenosis; WTSN
Parent terms: is a autosomal dominant disease; is a RASopathy; is a pulmonary valve stenosis; is a Cafe-au-Lait Spots; is a Dwarfism
